2-PHENYLAMINO-[1,4]NAPHTHOQUINONE
Homo sapiens, DGIdb

Targets (15):
- BAZ2B (bromodomain adjacent to zinc finger domain 2B): DTC
- EHMT2 (euchromatic histone lysine methyltransferase 2): DTC
- EYA2 (EYA transcriptional coactivator and phosphatase 2): DTC
- HTT (huntingtin): DTC
- IDH1 (isocitrate dehydrogenase (NADP(+)) 1): DTC
- MAPK1 (mitogen-activated protein kinase 1): DTC
- MITF (melanocyte inducing transcription factor): DTC
- NFKB1 (nuclear factor kappa B subunit 1): DTC
- NFKB2 (nuclear factor kappa B subunit 2): DTC
- NPC1 (NPC intracellular cholesterol transporter 1): DTC
- RAB9A (RAB9A, member RAS oncogene family): DTC
- RELA (RELA proto-oncogene, NF-kB subunit): DTC
- SMAD3 (SMAD family member 3): DTC
- SMN1 (survival of motor neuron 1, telomeric): DTC
- SMN2 (survival of motor neuron 2, centromeric): DTC
